basal cell layer of pelvic urethra of male
Mus musculus, Alliance of Genome Resources curated wild-type expression

Identifier: EMAPA:36122
Parent terms: is a basal cell layer of pelvic urethra; part of epithelium of pelvic urethra of male
Child terms with annotated genes: basal cell layer of dorsal pelvic urethra of male (42); basal cell layer of ventral pelvic urethra of male (42)
Aspect: anatomical structure

Genes expressed here (24):
- Mbd2 (methyl-CpG binding domain protein 2): (TS28, RNA in situ) PMID:23920106; (TS25, RNA in situ) PMID:23920106
- Dnmt3b (DNA methyltransferase 3B): (TS25, RNA in situ) PMID:23920106
- Nkx3-1 (NK3 homeobox 1): (TS23, RNA in situ) PMID:10215624
- Lef1 (lymphoid enhancer binding factor 1): (TS25, RNA in situ) PMID:21936019
- Apobec2 (apolipoprotein B mRNA editing enzyme, catalytic polypeptide 2): (TS25, RNA in situ) PMID:23920106; (TS28, RNA in situ) PMID:23920106
- Tet3 (tet methylcytosine dioxygenase 3): (TS28, RNA in situ) PMID:23920106; (TS25, RNA in situ) PMID:23920106
- Wnt6 (WNT family member 6): (TS25, RNA in situ) PMID:21936019; (TS28, RNA in situ) PMID:21936019
- Msh2 (mutS homolog 2): (TS28, RNA in situ) PMID:23920106; (TS25, RNA in situ) PMID:23920106
- Krt14 (keratin 14): (TS25, RNA in situ) PMID:21905163; (TS25, immunohistochemistry) PMID:21905163; 1 more
- Itga6 (integrin alpha 6): (TS25, RNA in situ) PMID:24503032
- Tdg (thymine DNA glycosylase): (TS28, RNA in situ) PMID:23920106; (TS25, RNA in situ) PMID:23920106
- Wnt10a (WNT family member 10A): (TS25, RNA in situ) PMID:21936019; (TS28, RNA in situ) PMID:21936019
- Mlh1 (mutL homolog 1): (TS25, RNA in situ) PMID:23920106; (TS28, RNA in situ) PMID:23920106
- Dnmt3a (DNA methyltransferase 3A): (TS28, RNA in situ) PMID:23920106; (TS25, RNA in situ) PMID:23920106
- Chd2 (chromodomain helicase DNA binding protein 2): (TS28, RNA in situ) PMID:23920106; (TS25, RNA in situ) PMID:23920106
- Dnmt1 (DNA methyltransferase 1): (TS28, RNA in situ) PMID:23920106; (TS25, RNA in situ) PMID:23920106
- Mbd4 (methyl-CpG binding domain protein 4): (TS28, RNA in situ) PMID:23920106; (TS25, RNA in situ) PMID:23920106
- Axin2 (axin 2): (TS25, RNA in situ) PMID:21936019
- Trp63 (transformation related protein 63): (TS25, immunohistochemistry) PMID:21905163
- Kremen1 (kringle containing transmembrane protein 1): (TS25, RNA in situ) PMID:21905163
- Rgs5 (regulator of G-protein signaling 5): (TS25, RNA in situ) PMID:21905163
- Tet1 (tet methylcytosine dioxygenase 1): (TS28, RNA in situ) PMID:23920106
- Aicda (activation-induced cytidine deaminase): (TS25, RNA in situ) PMID:23920106
- Pms2 (PMS1 homolog2, mismatch repair system component): (TS25, RNA in situ) PMID:23920106; (TS28, RNA in situ) PMID:23920106

Further genes annotated to more specific terms (30):
Baz2a, Bmi1, Cd24a, Cdh1, Eaf2, Fgf9, Grhl2, Ilf3, Itga3, Kdm1a, Krt7, Lrp5, Lrp6, Mif, Pelo, Ptk2, Rac1, Rnf187, Ror2, Sema3c, Snai3, Sprr1a, Tmprss2, Wdr77, Wnt16,
Wnt2, Wnt3a, Wnt4, Wnt5a, Wnt7b
